# Leucine zipper tumor suppressor family (LZTS)

Organism: Homo sapiens
Source: HGNC gene groups

References: PMID:16522626.

Members (4):
LZTS1, N4BP3, LZTS3, LZTS2

Identifier: HGNC group 1314
